Organism: Drosophila melanogaster
Source: Alliance of Genome Resources disease annotations
Evidence codes: IEA electronic annotation

Associated genes (2):
- Lam (Lamin): implicated via orthology, IEA based on LMNA (Hsa)
- LamC (Lamin C): implicated, CEC (P{UAS-LamC.K521Q}unspecified) PMID:36120560 | implicated via orthology, IEA based on LMNA (Hsa)

Disease: autosomal recessive Emery-Dreifuss muscular dystrophy 3
An Emery-Dreifuss muscular dystrophy that has material basis in an autosomal recessive mutation of the LMNA gene on chromosome 1q22.
Identifier: DOID:0070248
Synonyms: atypical Emery-Dreifuss muscular dystrophy, autosomal recessive; EDMD3
Parent terms: is a autosomal recessive disease; is a Autosomal Emery-Dreifuss Muscular Dystrophy
